# positive regulation of cell division

Organism: Homo sapiens
Source: Harmonizome dataset GO Biological Process Annotations 2023
Set type: biological process
Association: gene-biological process associations from curated gene annotations
Measurement: association by literature curation

Any process that activates or increases the frequency, rate or extent of cell division. (Gene Ontology, GO_0051781)

Genes (44):
- AURKB (aurora kinase B)
- AURKC (aurora kinase C)
- CDC14A (cell division cycle 14A)
- CDC14B (cell division cycle 14B)
- CDC14C (cell division cycle 14C)
- CDC25B (cell division cycle 25B)
- CDC42 (cell division cycle 42)
- CDC6 (cell division cycle 6)
- CENPV (centromere protein V)
- CIT (citron rho-interacting serine/threonine kinase)
- CSPP1 (centrosome and spindle pole associated protein 1)
- CUL3 (cullin 3)
- CXCR5 (C-X-C motif chemokine receptor 5)
- DRD2 (dopamine receptor D2)
- DRD3 (dopamine receptor D3)
- ECT2 (epithelial cell transforming 2)
- FGF1 (fibroblast growth factor 1)
- FGFR2 (fibroblast growth factor receptor 2)
- GIPC1 (GIPC PDZ domain containing family member 1)
- HTR2B (5-hydroxytryptamine receptor 2B)
- KIF14 (kinesin family member 14)
- KIF20B (kinesin family member 20B)
- KIF23 (kinesin family member 23)
- MAP10 (microtubule associated protein 10)
- MRGPRX2 (MAS related GPR family member X2)
- NKX3-1 (NK3 homeobox 1)
- OPN1LW (opsin 1, long wave sensitive)
- OPN1MW (opsin 1, medium wave sensitive)
- OR1A2 (olfactory receptor family 1 subfamily A member 2)
- OR2A4 (olfactory receptor family 2 subfamily A member 4)
- PKN2 (protein kinase N2)
- PKP4 (plakophilin 4)
- PRKCE (protein kinase C epsilon)
- RACGAP1 (Rac GTPase activating protein 1)
- RHOA (ras homolog family member A)
- RXFP3 (relaxin family peptide receptor 3)
- SHH (sonic hedgehog signaling molecule)
- SIRT2 (sirtuin 2)
- SPAST (spastin)
- SSTR5 (somatostatin receptor 5)
- SVIL (supervillin)
- TAL1 (TAL bHLH transcription factor 1, erythroid differentiation factor)
- TAS1R2 (taste 1 receptor member 2)
- TAS2R13 (taste 2 receptor member 13)

Link: http://amigo.geneontology.org/amigo/term/GO_0051781
